Organism: Canis lupus familiaris
Source: Gene Ontology annotations
Aspect: cellular component
Evidence codes: IBA biological aspect of ancestor; IEA electronic annotation

Genes annotated directly (2):
- PNPT1 (polyribonucleotide nucleotidyltransferase 1): part of, IEA
- SUPV3L1 (Suv3 like RNA helicase): part of, IBA; IEA

GO term: mitochondrial degradosome
A mitochondrial protein complex with 3' to 5' exoribonuclease activity that participates in intron-independent turnover and processing of mitochondrial transcripts. In humans, the mitochondrial degradosome is a pentameric complex, and in yeast it exists as a heterodimer.
Identifier: GO:0045025
Synonyms: mtEXO
Parent terms: is a mitochondrial protein-containing complex; is a exoribonuclease complex
